ZNF546 (zinc finger protein 546)
Homo sapiens, ChEA3 tissue library, hematopoietic

Content: genes co-expressed with the factor in samples of this tissue

Co-expressed genes (300):
VDAC2P2, BPIFB2, MARK2P17, TUBE1, KANSL1, PSG9, SPDYE14, RAB39B, CTD-2179L22.1, RFPL3S, RP11-407P15.1, RP11-123C5.5, PIERCE2, CTA-351J1.1, DUTP6, ZNF595, CKMT2, SUMO2P16, PEBP4, MTND1P6, KDF1, OR14K1, PLXDC1, RP1-28C20.1, NYNRIN,
RLIMP2, TTC8, EXOG, LAMP2, CEBPZOS, RP11-91P24.1, RP11-1113L8.7, TCF23, IMMP1LP1, SCRG1, RP11-231P20.2, ZBTB8A, C22orf42, OR13D1, CA14, DGLUCY, CHST6, CPAMD8, STARD3NL, TSLIG3C, NPFFR1, DNAL1, PCDH11Y, SLC47A1, TACC2,
LGI1, MRPS17P1, MAP3K13, RERG, ZNF69, DRC8, PIGR, TLCD2, MOGAT3, ANKS3, SSBP2, CATSPERD, ZNF382, USP49, RP11-492D6.3, RP11-44D5.1, PCDHA4, YWHAQP5, CCDC144A, ONECUT3, MIR9-1HG, SCN3B, CCDC198, GGT6, RIMS2,
C5AR2, FBXL20, SULT2A1, WTIP, ARHGEF4, TMEM131L, TSPAN10, CYP27C1, SLC29A4, DNAH7, SLC35F1, CFTR, SLC51A, CA5A, LETM2, ZNF430, TRIM73, MS4A10, ZNF483, KIAA1210, TMEM130, RPLP0P2, ADAM18, PRELP, RP13-130D24.1,
TRMT9B, RP11-484L7.2, NOS1, HAMP, DACT3, RBFOX3, RAB3B, TUBGCP5, SLC60A2, AC002429.5, KCNJ6, BCDIN3D, PDZD7, USHBP1, OPRD1, HCAR1, BCAS4, FBXO27, ACOXL, ZNF793, RAB40B, POPDC1, SSTR2, CACNA1A, SCN1B,
KCTD19, STMND1, CTB-167G5.6, SLC30A2, UBQLN2, LHFPL5, PRR27, RARS1P1, CFAP74, CNKSR3, GTF2IRD2, HAVCR1, KSR2, AC073065.3, SLC28A2, USP3, MEIOC, LMNTD1, RP11-617J18.1, XKR4, PDE4C, CDKL5, KCNJ5, PRMT8, LRRC57,
DRAXIN, ASPA, MARVELD3, IYD, ATP5PBP1, BNIP3P28, SLC16A10, EFCAB12, ZNF969P, GPLD1, TMEM213, FITM2, CT62, PRSS27, ANKS4B, KLHL20, CCR4, MYH7B, APBA3, CA6, SHISA9, PGBD5, WDR31, KB-1980E6.2, C2orf92,
FUT2, KCP, MYO15A, CCDC184, TTC16, MAS1, HAP1, MAGI2, MOBP, RND2, ABCB5, RP1-296G17.3, RRN3P1, GUSBP3, TFAP4, CC2D2A, PLPP2, C1orf210, SH2D3A, MYLK3, RP11-1016B18.1, NXNL2, FRMPD1, TNIP3, AP000275.64,
SLC14A2, CTD-2245F17.3, CCDC142, AL354828.2, VPS26BP1, RP11-111M22.2, MAPK13, LRRC74B, CTRC, SAMD5, IL12RB1, PTGIR, STK33, PLA2G4C, RAB9B, DCDC1, ZNF843, PRKN, DENND2A, CLBA1, GJC1, TSGA13, ZNF714, COLEC12, MPLKIP,
RSL24D1P5, SRSF6, PRR19, CRPPA, SHANK2, CCN5, KIR3DX1, SLC35A3, HSPA2, EMP2, MPPED2, GTF2IP7, RP11-382D8.5, AP4S1, SACK1F, SLC25A44, TYRO3, SPAAR, ADAM29, BEND2, TMEM120B, FAABTP, LIPG, CHST5, A1BG,
PNPLA3, UGT1A1, VSIG1, KCTD18, KCTD21, RP11-209M4.1, VSTM4, ZNF850, BNIP3P29, WDR17, PCDHB1, TRIM72, ZNF619, LSAMP, SLCO1C1, ZNF583, RP11-44F14.1, RP11-762H8.2, C3orf70, LDHAL6CP, STRA6, CAMK2B, GLB1L3, AS3MT, FGFR2,
GSDMC, ACBD7, AARD, SLC25A34, DENND2C, TTPA, TCEANC, AC008132.13, CTC-543D15.1, ATP10B, PLCD3, CTSL3P, TMEM231, ACTR3C, CATSPERG, DOCK8-AS1, CAPN7, SLC1A6, ZNF385C, HSD17B7P1, INTS6, FBXO48, CORIN, RP11-455G16.1, HERC2P8
